Organism: Bos taurus
Source: Gene Ontology annotations
Aspect: molecular function
Evidence codes: IBA biological aspect of ancestor; IEA electronic annotation; ISS sequence or structural similarity

Genes annotated directly (1):
- GULO: enables, IEA; ISS; IBA

GO term: L-gulonolactone oxidase activity
Catalysis of the reaction: L-gulono-1,4-lactone + O2 = L-xylo-hex-3-ulonolactone + H2O2.
Identifier: GO:0050105
Parent terms: is a oxidoreductase activity, acting on the CH-OH group of donors, oxygen as acceptor
